# L-leucine biosynthetic process

Organism: Saccharomyces cerevisiae S288C
Source: Gene Ontology annotations
Aspect: biological process
Evidence codes: IBA biological aspect of ancestor; IEA electronic annotation; IGI genetic interaction; IMP mutant phenotype; RCA reviewed computational analysis

The chemical reactions and pathways resulting in the formation of L-leucine, 2-amino-4-methylpentanoic acid.

Genes annotated directly (6):
- BAT1 (branched-chain-amino-acid transaminase BAT1): involved in, IEA; RCA
- BAT2 (branched-chain-amino-acid transaminase BAT2): involved in, IEA; RCA
- LEU9 (2-isopropylmalate synthase LEU9): involved in, IGI with LEU4 PMID:10790691; IMP PMID:25841022; IEA; IBA; 1 more
- LEU4 (2-isopropylmalate synthase LEU4): involved in, IGI with LEU9 PMID:10790691; IMP PMID:25841022; IEA; IBA; 1 more
- LEU2 (3-isopropylmalate dehydrogenase): involved in, IMP PMID:6297759; IEA; IBA; RCA
- LEU1 (3-isopropylmalate dehydratase LEU1): involved in, IMP PMID:5724969; IMP PMID:6323436; IEA; RCA

Identifier: GO:0009098
Synonyms: L-leucine anabolism; L-leucine biosynthesis; L-leucine formation; L-leucine synthesis
Parent terms: is a L-leucine metabolic process; is a pyruvate family amino acid biosynthetic process; is a branched-chain amino acid biosynthetic process
